Transcription factor: Ash1l (ASH1 like histone lysine methyltransferase)
Species: Mus musculus
Database: TFLink, small-scale evidence

Targets (3):
- Timp1 (tissue inhibitor of metalloproteinase 1): inferred by curator [TRRUST]; PMID 29087512, 22488473
- Tgfb1 (transforming growth factor, beta 1): inferred by curator [TRRUST]; PMID 29087512, 22488473
- Acvr1 (activin A receptor, type 1): inferred by curator [TRRUST]; PMID 29087512, 22488473
